Organism: Mus musculus
Source: Enrichr library MGI Mammalian Phenotype 2017
Set type: genes associated with a phenotype

Genes (31):
Nkx2-3, Foxp3, Prkdc, Gpa33, Jak3, Tcra, Myo5b, Gucy2c, Mmp7, Map3k8, Ptprc, Reln, Nfkb1, Cacnb4, Trpv5, Muc2, Nfil3, Pcsk1, Ace2, Il2, Elf3, Slc26a3, Lif, Epcam, Slc9a3,
Itpkb, Rab8a, B3gnt6, Ccr2, Krt8, Ptpn2

Gene set: MP:0005036 diarrhea
